Kinase: ILK (integrin linked kinase)
Organism: Homo sapiens
Source: KEA3, PhosD.All library
Content: substrates predicted by PhosD

Predicted substrates (198):
DHX36, RICTOR, DAPK3, DMPK, LRRK2, EEF2K, MAPKAPK2, LPCAT1, HEATR1, NOC2L, PRKACG, DDX5, NUAK1, DDX20, MYL6, PRKCQ, ARMC6, BTF3, GSK3A, MAPK14, PDPK1, MAP3K3, NEK2, PPP2R1A, FYN,
ATM, DYRK1B, AKAP13, DAB2IP, SDF4, PKN2, MTOR, UNC45A, SGK1, ZDHHC17, ILK, MYLIP, SPTAN1, CLTC, PRKG1, AKT1, NF2, RPS6KB1, MAP3K5, RAF1, RPS6KA1, LIMK1, PDCD4, SGK3, DDX3X,
LCP1, HRNR, ACTN4, CTNND1, SMG1, TNS3, VAC14, RHOT2, EIF4G2, STK11, SIK1, CHEK1, MAPK8, TBC1D4, SGK2, MYL6B, CSK, EIF4G1, CNOT9, IBTK, PREX1, GCN1, AURKA, ARHGEF6, AIF1L,
RHOT1, CETN1, ROCK1, CDK2, MAP3K11, RPS6KA3, WNK4, PRKCI, EZR, HTT, MYL12A, STAT1, APPL1, XPO7, SRC, PRKCD, DDX18, RIF1, LATS1, SH2B2, PRKCE, MLKL, GPKOW, RPTOR, DDX50,
BLM, INVS, RIPK1, PAK1, STK4, ATXN10, EIF4G3, FEM1B, ATR, GSK3B, CHUK, DICER1, PHLPP2, AKT2, CAMK2A, SRPK1, MST1R, STK3, DYRK1A, MAP2K4, XPO1, MMS19, CTNNB1, IRS1, TRIB3,
PKN1, PLCG1, RYR1, RIPK3, TLK1, EGFR, RASGRP3, RPS6KB2, IRS4, PLEKHJ1, TICAM1, ECT2, EIF4A1, ROCK2, NFKB1, PRKCB, PRKDC, VASP, S100A9, JAK1, PRKACB, PHLDA3, RYR2, SBF1, MARK2,
GAB2, DDX24, NOTCH1, LATS2, NEK9, CSNK2A1, LCK, DDX21, PPP1R12A, GIT1, PTK2B, AKT3, FMNL1, IRAK1, PIK3CA, MAPK8IP1, GRK2, CAMKK2, ARHGEF7, MPRIP, DNAAF5, CAMKK1, DHX9, BARD1, BRAF,
EIF3K, PAK6, MAP3K8, COPG1, PRKCZ, SPTBN1, TSC2, ARHGEF2, PHLPP1, DAPK1, GRB10, AURKB, ERBB3, IKBKB, CDK16, DHX15, PRKACA, CLK2, NIN, PTPN13, APC, SHC1, RAI14
